Organism: Canis lupus familiaris
Source: Gene Ontology annotations
Aspect: molecular function
Evidence codes: IEA electronic annotation

Genes annotated directly: enables, IEA (6):
- SLC27A5 (solute carrier family 27 member 5)
- SLC27A6 (solute carrier family 27 member 6)
- SLC27A2 (solute carrier family 27 member 2)
- SLC27A4 (solute carrier family 27 member 4)
- MFSD2A (MFSD2 lysolipid transporter A, lysophospholipid)
- SLC27A1 (solute carrier family 27 member 1)

Further genes annotated to more specific terms (8):
- ABCD1 (ATP binding cassette subfamily D member 1)
- ABCD2 (ATP binding cassette subfamily D member 2)
- ABCD3 (ATP binding cassette subfamily D member 3)
- ABCD4 (ATP binding cassette subfamily D member 4)
- CD36 (CD36 molecule)
- LOC119869278 (lysosomal cobalamin transporter ABCD4)
- SLC5A8 (solute carrier family 5 member 8)
- UCP2 (uncoupling protein 2)

GO term: fatty acid transmembrane transporter activity
Enables the transfer of fatty acids from one side of a membrane to the other. Fatty acids are aliphatic monocarboxylic acids liberated from naturally occurring fats and oils by hydrolysis.
Identifier: GO:0015245
Synonyms: fatty acyl transporter activity
Parent terms: is a monocarboxylic acid transmembrane transporter activity; is a lipid transmembrane transporter activity
Child terms with annotated genes: long-chain fatty acid transmembrane transporter activity (13); short-chain fatty acid transmembrane transporter activity (2)
